Gene set: PMC6465371-41467 2019 9703 MOESM8 ESM.xlsx-Table4 PCPA DDR Info Table txt-Supplementary Data 4 PCPA And DDR Gene Info DDR1
Species: Homo sapiens
Database: Enrichr library Rummagene kinases
Study: PMC6465371
Set type: gene sets mined from supplementary tables of open-access papers
Resource: https://rummagene.com/

Genes (759):
ABCD2, ABHD17C, ABTB3, ACAD10, ACER2, ADHFE1, ADIPOR2, AEN, AFF1, AGA, AGL, AK6, AKIRIN2, ALDH1L2, ALG5, ALKBH1, ALKBH3, ALKBH8, ALMS1, ALS2, AMER3, AMOTL1, ANGEL1, ANKMY1, ANKRD13C,
ANKRD17, ANKRD50, ANLN, AP5S1, APPBP2, APTX, AQR, ARHGAP11A, ARHGAP5, ARID1A, ARID1B, ARID2, ARID4B, ARIH1, ARL14EP, ARL5A, ARMC8, ASB7, ASH1L, ASTE1, ASXL1, ATAD5, ATF2, ATG2B, ATIC,
ATOH8, ATP1A1, ATRIP, ATXN2, AUH, B3GALT2, BAG3, BAIAP2, BARD1, BAZ1A, BAZ1B, BCDIN3D, BCL11A, BCL11B, BCL2, BCL2L11, BDP1, BLM, BLTP3B, BLZF1, BMAL2, BMPR2, BMS1, BNIP2, BOC,
BORA, BRAF, BRCA2, BRD1, BRI3BP, BRIP1, BTAF1, CABLES1, CARNMT1, CBFA2T3, CBFB, CCDC117, CCDC137, CCDC138, CCDC66, CCDC92, CCT8, CD200, CDC5L, CDC6, CDCA2, CDK12, CDK13, CDO1, CDON,
CDR2L, CENPC, CENPL, CENPN, CENPQ, CEP120, CEP152, CEP250, CEP350, CEP44, CEP68, CEP95, CEP97, CERT1, CHAC2, CHAF1A, CHAMP1, CHD2, CHPT1, CHRM2, CHST10, CHST8, CLSPN, CLVS2, CNOT2,
CNR1, CNTN5, COPS2, CORO2B, COX10, COX11, COX18, CPD, CPEB4, CPLANE1, CREB1, CRISPLD1, CSGALNACT2, CSPP1, CSTF1, CTH, CTHRC1, CUL1, CYP2U1, DACH1, DBF4, DCAF10, DCAF17, DCP1A, DCPH1,
DDB2, DDX31, DENND5B, DESI2, DET1, DGKE, DHFR, DHFR2, DIDO1, DNAJC24, DNTTIP2, DOP1A, DRGX, DTL, DTWD1, DUSP10, DYRK3, E2F2, E2F3, E2F5, E2F7, E2F8, EDRF1, EEPD1, EIF4ENIF1,
ELAVL3, ELAVL4, ELK3, ELK4, EME1, ENC1, EP300, EP400, EPCAM, EPHA7, ERCC4, ERCC6L2, ERN1, ETS2, ETV5, EXO1, EXO5, EXTL2, EYA1, FAM120A, FAM120B, FAM124A, FAM135A, FAM20C, FAM222A,
FAN1, FANCB, FANCM, FASTKD2, FAXC, FBXO10, FBXO28, FBXO30, FBXO8, FBXW2, FGD4, FGF2, FHIP2A, FIGN, FLRT3, FNBP4, FNIP2, FOSL2, FOXK1, FOXK2, FPGT, FRMD6, FSTL4, FZD3, GAN,
GART, GATAD2B, GCC2, GCFC2, GCLM, GEM, GEN1, GFOD1, GIN1, GINS1, GINS4, GJC1, GOSR1, GPATCH8, GPR39, GPR63, GPRIN3, GTF2A1, GTF2H1, GTF3C4, GUCY1A1, GULP1, HAPSTR1, HAUS3, HBS1L,
HECTD2, HEG1, HELB, HELZ, HERPUD1, HIF1AN, HMGXB4, HNRNPU, HRK, HS3ST3A1, HS3ST5, HS6ST1, HSP90B1, HSP90B2P, HUNK, ICE1, IFRD1, ING3, INO80, INO80C, INO80D, INSIG1, INTS5, INTS6, INTS7,
IPMK, IRS2, ITGA1, ITGA4, ITPRID2, JAKMIP2, JDP2, KANSL1L, KAT14, KAT7, KATNAL1, KCNG3, KCNH7, KCNJ8, KCNMB4, KCNQ5, KCTD15, KCTD3, KDM5A, KIAA0586, KIF15, KIF20B, KITLG, KLF3, KLF7,
KLHL20, KLHL28, KLHL42, KMT2E, L2HGDH, L3HYPDH, LACTB, LANCL2, LARP4, LATS1, LCORL, LDLR, LEMD3, LIN28B, LIN9, LMNA, LMO4, LRATD1, LRPAP1, LRRC8C, LRRC8D, LRRN1, LRRN3, LSM6, LYPLAL1,
MAK16, MAML1, MAN1A1, MAN1A2, MAN2A1, MANEA, MAP1LC3B, MAP1LC3B2, MAP2K4, MAP3K14, MAP3K20, MAP3K3, MAPK4, MAPRE2, MARK1, MBNL1, MCM8, MED26, MED9, MEIS1, MEIS2, METTL14, MGME1, MIER1, MIOS,
MLXIP, MMS22L, MON2, MOSMO, MRPL42, MSH3, MTBP, MTCL3, MTHFD1L, MTO1, MTRES1, MVB12B, MXD1, MYLIP, MYNN, MYRIP, NABP1, NAF1, NAGLU, NAPEPLD, NCOA5, NCOR2, NDNF, NDUFAF5, NEIL3,
NEK4, NETO2, NFE2L2, NFIB, NFX1, NHLH1, NHLRC2, NINL, NIPBL, NLK, NOCT, NOL10, NOM1, NPAT, NR2C2, NR3C1, NRF1, NRP1, NSRP1, NSUN3, NT5DC1, NT5DC3, NUB1, NUDCD2, NUDT19,
NUFIP2, NUP42, NUP98, NXPH2, ODR4, OGFRL1, ORC5, OXSM, PACRGL, PAG1, PALB2, PALS1, PANK1, PARS2, PATL1, PAXBP1, PCDH18, PCF11, PCLO, PCM1, PDE4B, PDGFRA, PDS5B, PEAK1, PEX13,
PFN4, PGBD1, PGBD2, PGBD5, PHF14, PHF20L1, PHF3, PHOSPHO2, PHYHIPL, PIBF1, PIGG, PIK3C3, PIK3R3, PIKFYVE, PJVK, PKD2, PLCL2, PLEKHA5, PLPBP, PMEPA1, POGZ, POLH, POLQ, POLR2A, POLR3B,
POU2F1, PPHLN1, PPIP5K2, PPM1D, PPM1E, PPP1R10, PPP2CB, PPP2R2A, PPP2R2D, PPP4R3B, PRAG1, PRB1, PRB2, PRB3, PRB4, PRDM11, PRDM4, PRH1, PRH2, PRICKLE1, PRIMPOL, PRKAA2, PRKCA, PROCA1, PROSER1,
PROX1, PSPC1, PTCD1, PTCD2, PTCH1, PTEN, PTPN6, PTPRO, PUM3, PWWP2A, PYGO1, PYROXD1, QSER1, QSOX1, QTRT2, RAB12, RAB30, RAB5A, RABGAP1, RAD17, RAD51C, RALGAPB, RANBP17, RAP1B, RAP1BL,
RAPH1, RBBP5, RBBP6, RBL1, RBM4, RC3H1, RC3H2, REV3L, REXO5, RFT1, RFX7, RHOF, RMI1, RNASEH2B, RNF145, RNF19A, RNF217, RNF24, RNF44, RNF6, RNMT, RPAP2, RPL30, RPUSD2, RRP15,
RSBN1, RSPRY1, RTKN2, RUNX1T1, RXYLT1, SANBR, SATB1, SAV1, SCAF4, SCLY, SEC22A, SEC31A, SECISBP2L, SELENOT, SENP6, SEPSECS, SERTAD2, SERTAD4, SESN3, SETD4, SETD5, SETMAR, SFSWAP, SFXN2, SGO1,
SH3RF1, SHB, SIRT1, SKA1, SKA3, SKI, SLAIN1, SLC12A2, SLC15A4, SLC16A10, SLC1A4, SLC22A15, SLC25A25, SLC30A6, SLC30A7, SLC35D1, SLC35G2, SLC5A3, SLC60A2, SLC6A2, SLC7A1, SLC7A5, SLC9B2, SLCO5A1, SLF2,
SMAD2, SMAD6, SMARCAD1, SMC4, SMC5, SMCHD1, SMCR8, SNX16, SNX5, SOBP, SON, SOS1, SOS2, SP4, SPRED1, SPRED2, SPSB4, SRCAP, SRFBP1, SRRM4, ST3GAL6, ST6GAL2, ST7, ST7L, ST8SIA2,
STK17B, SUCLA2, SUCO, SUGT1, SULT1C3, SULT1C4, SUZ12, SYN2, SYNDIG1, SYT14, TAB2, TAF1B, TAPBPL, TASP1, TBK1, TBPL1, TCERG1, TET2, TEX14, TFAP2B, THNSL1, THUMPD2, TICRR, TIMM21, TIMP2,
TIMP3, TIPARP, TLCD3A, TLE1, TLE3, TLE4, TMEM245, TMEM39A, TMEM87A, TMX3, TNRC18, TNRC6A, TNRC6C, TOB2, TOP3A, TOPBP1, TP53INP2, TPCN1, TPP2, TRIB2, TRIM13, TRIM36, TRIM67, TRPS1, TSC22D2,
TSEN2, TSFM, TSHZ1, TTC14, TTC17, TTC21B, TTLL7, TTPAL, TUBGCP3, TUT7, TWIST1, TWNK, U2SURP, UBE2E3, UBE2QL1, UBE3C, UBN1, UBN2, UBOX5, UBR1, UMPS, UNC5B, UPF1, USP10, USP37,
USP45, USPL1, UTP15, UTP25, VANGL1, VEZT, VIRMA, VMP1, VRK1, VWDE, WAC, WAPL, WASHC4, WDFY3, WDR20, WDR26, WDR33, WDR36, WDR37, WDR53, WDR76, WEE1, WRN, XKR7, XRN1,
YAF2, YARS2, YEATS2, ZBED5, ZBTB21, ZBTB24, ZBTB7A, ZC3H12C, ZC3H13, ZCCHC7, ZDHHC5, ZFAND4, ZFX, ZKSCAN1, ZKSCAN2, ZKSCAN7, ZMAT3, ZNF107, ZNF143, ZNF208, ZNF260, ZNF280C, ZNF286A, ZNF286B, ZNF287,
ZNF326, ZNF367, ZNF397, ZNF420, ZNF426, ZNF451, ZNF462, ZNF483, ZNF486, ZNF506, ZNF507, ZNF526, ZNF557, ZNF558, ZNF582, ZNF608, ZNF623, ZNF644, ZNF654, ZNF670, ZNF679, ZNF711, ZNF722, ZNF729, ZNF735,
ZNF8, ZNF804A, ZNF852, ZNF880, ZNF91, ZNF99, ZSCAN2, ZXDC, ZZZ3
